# male-specific antibacterial humoral response

Organism: Drosophila melanogaster
Source: Gene Ontology annotations
Aspect: biological process
Evidence codes: IDA direct assay

An immune response against bacteria, specific to males and mediated through a body fluid.

Genes annotated directly (1):
- Anp (Andropin): involved in, IDA PMID:1899226

Identifier: GO:0006962
Parent terms: is a antibacterial humoral response; is a male-specific defense response to bacterium
